# turning frequency increased WBPhenotype:0002313

Organism: Caenorhabditis elegans
Source: WormEnrichr library Phenotypes WormBase 2018
Set type: genes associated with a phenotype

Genes (23):
- 21ur-14100 (ncRNA)
- 21ur-2262 (ncRNA)
- 21ur-4260 (ncRNA)
- 21ur-4646 (ncRNA)
- 21ur-5158 (ncRNA)
- 21ur-7268 (ncRNA)
- 21ur-8078 (ncRNA)
- dnc-1 (Dynactin subunit 1;Dynein associated protein domain-containing protein)
- egg-5 (Inactive protein-tyrosine phosphatase egg-5)
- egl-42
- gpa-3 (Guanine nucleotide-binding protein alpha-3 subunit)
- gpa-6 (Guanine nucleotide-binding protein alpha-6 subunit)
- gpa-8 (Guanine nucleotide-binding protein alpha-8 subunit)
- ins-18 (INSulin related)
- jnk-1 (Stress-activated protein kinase jnk-1)
- ser-5 (G-protein coupled receptors family 1 profile domain-containing protein)
- T19A6.1 (PQ-loop repeat-containing protein 1)
- tdc-1 (Tyrosine decarboxylase)
- tph-1 (Biopterin-dependent aromatic amino acid hydroxylase family profile domain-containing protein)
- tyra-3 (G-protein coupled receptors family 1 profile domain-containing protein)
- unc-77 (Sodium leak channel NALCN)
- vab-7 (Homeobox protein vab-7)
- ZK1290.18 (ncRNA)
